Organism: Homo sapiens
Source: miEAA, NPInter mature

microRNAs (1):
hsa-miR-106a-3p

microRNA set: LINC00322
